microRNA set: GO0050731 positive regulation of peptidyl tyrosine phosphorylation
Species: Mus musculus
Database: miEAA, miRWalk GO mature

microRNAs (36):
mmu-let-7e, mmu-let-7e-5p, mmu-mir-100, mmu-miR-122-5p, mmu-miR-124-3p, mmu-miR-125b-5p, mmu-miR-142a-3p, mmu-miR-149-5p, mmu-miR-150-5p, mmu-miR-155-5p, mmu-miR-15a-5p, mmu-miR-16-5p, mmu-miR-17-5p, mmu-miR-181a-5p, mmu-miR-19b-3p, mmu-miR-1a-3p, mmu-miR-200a-3p, mmu-miR-206-3p, mmu-miR-20b-5p, mmu-miR-223-3p, mmu-miR-24-3p, mmu-miR-26a-5p, mmu-miR-297a-5p, mmu-miR-301b-3p, mmu-miR-30e-5p,
mmu-miR-31-5p, mmu-miR-324-3p, mmu-miR-340-5p, mmu-miR-34b-5p, mmu-miR-362-5p, mmu-miR-375-3p, mmu-miR-425-5p, mmu-miR-541-5p, mmu-miR-758-3p, mmu-miR-9-5p, mmu-miR-93-5p
